Kinase: NEK6 (NIMA related kinase 6)
Species: Homo sapiens
Database: KEA3, PhosphoNetworks.rawKSI library
Content: substrates found on protein microarrays (PhosphoNetworks)

Substrates (97):
SIRAL2, EXOSC7, CRIP1, DIABLO, CAT, ATF6, CKMT1B, NMRAL1, CYP2A7, CBX1, HSPE1, HLCS, RAB14, UQCRC2, NDUFB4, MDM4, KAT5, LSM3, PAXBP1, BRD3, MRPL47, ZCCHC8, CC2D1A, P4HB, NUDT3,
THAP5, OPA1, EIF4B, ANKS1A, ZDHHC16, SLC4A1AP, CIBAR1P2, POU3F2, ZAP70, ZBED3, SLC25A20, HCLS1, SLC27A2, CSRP3, CTTN, MFN1, ERCC6L, CSDE1, PIK3C3, SOX5, HSF1, PPP2R1B, SRA1, ID1, COX17,
ZCCHC14, ACADM, NAA16, CCDC25, TIMM23, PCK2, KHDC4, HHAT, TRIR, DOK1, LRRFIP1, TIMM8A, PSMA7, RNH1, TPI1, METTL3, TMED10, MRPS31, TIPIN, CKM, ASPSCR1, MSRB3, EIF4H, XRCC4, SNRNP70,
PDK2, ATP2A2, PSMA8, MTCP1, ZNF346, TRIP10, GPBP1L1, PPIE, ATP5F1B, SOD1, SRRM3, MRPL53, GSPT1, AK2, SMC3, TAGLN2, ALDH4A1, DCP1A, FABP4, ZBTB14, ZSCAN20, RELL2
